Organism: Homo sapiens
Source: Harmonizome dataset GO Biological Process Annotations 2025
Set type: biological process
Association: gene-biological process associations from curated gene annotations
Measurement: association by literature curation

Genes (9):
ACSS1 ACSS2 SULT1A1 SULT1A2 SULT1A3 SULT1B1 SULT1C4 SULT1E1 SULT2A1

Set: ethanol catabolic process
The chemical reactions and pathways resulting in the breakdown of ethanol, CH3-CH2-OH, a colorless, water-miscible, flammable liquid produced by alcoholic fermentation. (Gene Ontology, GO_0006068)
Link: http://amigo.geneontology.org/amigo/term/GO:0006068
